MYCL (MYCL proto-oncogene, bHLH transcription factor)
Homo sapiens, ChEA3 tissue library, prostate

Content: genes co-expressed with the factor in samples of this tissue

Co-expressed genes (300):
CD101, NPPA, ARMH1, BMP8A, TLCD4-RWDD3, CCDC17, TAL1, EXO5, PPIEL, GFI1, KCNA3, PPM1J, CYB561D1, PTPN22, ADORA3, CPLANE2, GPATCH3, TFAP2E, GPR61, RP11-345P4.6, SMIM1, ZFP69, AP4B1, RHCE, SPATA1,
ZNF683, RP5-1052I5.2, EXTL1, SLC25A34, FAAHP1, RBP7, RP4-635E18.9, TSSK3, ERMAP, SVBP, ANO7L1, KCNA2, ALX3, KTI12, SPAG17, TNNI3K, XKR8, ZNF691, GJA9, ELOCP19, CIROZ, SLC30A2, SHISAL2A, FAM229A, PLA2G5,
PARS2, RP11-767N6.2, ATXN7L2, DYNLT4, ZMYND12, RHBDL2, LCK, C1orf162, ST3GAL3, UBXN10, C1QTNF12, SYT6, RSPO1, CD58, RP11-58A11.2, RPS15AP10, AMIGO1, CCDC163, ZSCAN20, TEKT2, SLC1A7, ST6GALNAC3, ANKRD65, RP11-490K7.4, FPGT-TNNI3K,
TMIGD3, FAM167B, ZFP69B, EFCAB7, COL24A1, PLPPR4, GIPC2, DCDC2B, RP4-740C4.5, TNFRSF8, ANKRD13C-DT, FOXO6, OSCP1, CORT, CALML6, RP11-244H3.4, EVA1B, MMEL1, DDX11L9, RAB42, DRAM2, ATG4C, WNT4, KIF17, DENND2D,
DIRAS3, ZNF593, AMPD2, FAM110D, MDS2, PERM1, RWDD3, SLC22A15, CFAP276, RP5-864K19.6, PAFAH2, IQCC, LLNLF-173C4.2, PIGV, CD2, BEND5, TP73, GPX7, AKR7A3, GBP5, SLC45A1, FTH1P1, ERICH3, MCOLN2, AGMAT,
MASP2, S1PR1, BCL2L15, AKR7L, PYHIN1, SLC66A1, IL23R, TMEM35B, RP11-486B10.4, LURAP1, FHL3, C1orf50, THAP3, KYAT3, SLC35E2A, BEST4, TEX38, ZSWIM5, FNDC5, FOXD2, TBX15, TRIM62, MED8, DISP3, MED18,
KAZN, OXCT2, EPHX4, ZBTB17, KCNAB2, FRRS1, VTCN1, CENPS-CORT, SYPL2, CASP9, FPGT, NECAP2, SLC5A9, TRIT1, MIIP, HENMT1, DFFB, CZIB, HMGCL, IFNLR1, PANK4, RP11-465B22.3, TAS1R3, FCGR1BP, CFAP57,
TTC22, LSM10, DIO1, STXBP3, PITHD1, LAPTM5, HCRTR1, TRIM45, TAFA3, CTRC, TMEM61, WRAP73, DPYD, TMEM167B, AUNIP, HES5, TOE1, TRNAU1AP, PLA2G2D, CCDC28B, ANKRD34A, CA6, C1orf52, DMBX1, PLEKHN1,
CD160, SMIM12, MUTYH, STK40, ANKRD35, FBXO6, BMP8B, PRDM16, TEX46, CYP4Z1, CHD5, CAMTA1, BDKRB1, RP11-108M9.5, TAF12, GTF2B, C1orf159, SNIP1, TMEM53, CCDC24, C1orf216, OR7A5, PDIK1L, RSBN1, SCNN1D,
CSMD2, MTMR9LP, GPR3, MKNK1, SYF2, KDF1, TRMT13, ZBTB48, MECR, DNAI4, UBL4B, SPATA21, WDR47, TMEM39B, PPIE, YIPF1, ADPRS, HSD3BP5, MTF1, PDZK1, NAP1L4P1, ZYG11A, ZMYM6, TRAPPC3, RP4-631H13.6,
AC008759.1, CC2D1B, CD52, DYNLT5, XKR5, PHF13, C1orf174, IGSF21, KRT18P57, AMY2B, GPBP1L1, SPOCD1, PHTF1, CTNNBIP1, NFYC, PPIH, ZNF215, CASS4, GJA5, GMEB1, RP11-460G11.2, RNF220, LAMTOR5, TMEM234, RP11-570L14.1,
RPS6KA1, THEMIS2, RP11-201O14.1, MUL1, RP4-730K3.3, MTF2, ATP6V0B, PADI2, GJA4, NUDT17, E2F2, AC245100.1, RP1-283E3.4, IL12RB2, ABCA4, PPCS, LDLRAP1, ALPL, SLC2A3P2, PDZK1IP1, INKA2, CFAP299, HPDL, ST7L, MPL
